# NALM-6

Organism: Homo sapiens
Source: Harmonizome dataset GDSC Cell Line Gene Expression Profiles
Set type: cell line
Association: gene-cell line associations by differential expression of gene across cell lines
Measurement: gene expression by microarray

High expression (235):
PRKCZ THOP1 PTGDR ACTR8 TRPM2 CIAO3 HNRNPL AEBP1 DECR2 EDA SLC6A1 TRAF3IP2 ELAVL1 LRP5L VPS13B BCR MPPED2 RIMS3 AKAP9 IGHV1-69 HCFC1 PPP2R3B S1PR4 TOP2B VPREB1
FADS3 RAG1 CNPY3 E2F1 TTN RAD54L TBL1Y MCM3 CHST2 POLM EIF4A3 TBXA2R RAG2 TIMELESS GPER1 POLA2 DNTT PRDX1 MCM6 ROCK1 ZNF22 STAP1 BCL11A DDX39A DOK3
GP5 KDM3B GRIN1 QRSL1 FPGS BAHCC1 STK38 PPFIA4 POLD3 MT1G PPM1G IGLV2-14 FANCE ZKSCAN4 IGLL1 H1-5 APAF1 PDLIM1 HPS4 COL9A3 E2F8 CHEK1 PIK3R1 MCM2 H4C3
UBE2I HIRA RFC5 COPS7B TCL1A DGKD GRK2 WDR18 KCTD17 BACH2 PPP6R1 APOC3 SCML2 NUP188 PKD2 CENPC SCARF1 RALBP1 MCM10 HERC3 CCND3 CD72 LGR5 ALDH4A1 DBF4B
HNRNPD PARP1 CLCN6 FANCG ERG NCF4 NFRKB ATP4B CDC45 IL7R NLK CTNNBL1 RAD54L2 MCM5 TTF1 ORC1 CDC25A NRGN TLE4 VPREB3 CTBP1 IL12RB1 CEP152 SSBP2 SRRM1
SLC35D1 SRSF3 MTMR3 HDGF GEMIN4 TACC3 GINS3 SUV39H1 MYBL2 WRAP53 HNRNPK SAFB SRBD1 POLD1 NCAPH KDM8 RB1 TTF2 TAF5 RIMS1 PRP4K CHAF1A RASAL1 FZR1 MSL2
TARDBP CTCF RFWD3 LSM14B XRCC2 ANAPC5 R3HDM1 MXD3 GGCX PDIA6 CHCHD7 DCLRE1C SHCBP1 NFYA IGHD SMAD1 PKMYT1 PPP2R1B NUP160 PYY2 LLGL1 UIMC1 SPN RPA1 CBFB
LEF1 BRCA1 HOXD12 STARD7 CD19 TPP2 NSG1 LMNB1 MEF2D SREK1 U2AF2 DAZAP1 SCMH1 TUBB1 PTMA MDN1 CELA2A MME MT1H FBP2 FAIM SSRP1 GAPVD1 H2AC4 IGLJ3
DHX15 ZNF518A PTBP1 RBM14 AMMECR1 PRKCE NASP HBZ ZNF592 IGHM CIITA SBNO1 PURG SYMPK SH2D3C KIF15 TBX6 BTK BLM DNAI2 RFX1 ORC6 CHD7 TMEM92 ASF1B
GTPBP6 LIG1 NUCLEOLIN HK2 ARHGAP6 RAMP3 GPR18 RRP1B WIPF1 NAT10

Low expression (210):
FKBP4, YIPF6, CBX1, RYK, APBB3, SPAG1, PLEC, PIP4K2C, ABR, PTMS, RNF14, BAG3, PON2, PAFAH1B2, MTMR11, MAFF, MSH2, UBE2H, SCHIP1, TIAM2, PLPPR2, BPNT2, IFNGR2, ABL2, CSNK1A1,
FBXO3, IAPP, ZSCAN9, PLIN2, TLCD3A, EPS8L1, ARL1, DDAH1, SEC11A, NFE2L3, H2AC15, MLANA, ARHGEF3, EFEMP2, DRC4, ASPH, MC1R, EML1, SMAD3, ATXN1, RAB1A, ZFPL1, UNC50, MAP2K1, YIPF5,
CA5B, ATP10B, IL1R1, EPOR, SIGMAR1, CTBS, MRPL33, MECOM, ADAM15, FBXO21, OLFML3, HOXD1, DENND4C, UBC, ARHGEF12, MRPL24, EIF6, TOM1L1, HOXB9, LSP1, PYGL, EXT1, PCLO, SUCLG2, CD59,
CSPG5, SYPL1, SLC22A5, PDE1C, ZBTB38, UEVLD, PDPN, CYB5R2, APLP2, HOXC6, LMNA, ARL4A, PDHX, MOCS1, CYB561, IFT20, DEPTOR, PTGES, TRIM10, MAPT, FNDC3B, LRP5, ZFYVE21, SLC19A2, EPB41L4B,
CHPF, BGN, MARCKS, GPNMB, EGR3, MRPS33, GOLGA5, ARHGEF10L, ST7, UAP1L1, PLXNA1, NR1D2, PRKAG1, DNAAF11, TBC1D12, SKAP2, ATP6V0A1, SPART, CRABP2, OSGEPL1, MEST, SQSTM1, ALDH2, ECHDC2, BMPR1A,
GSTK1, ATP5PD, NRSN2, ECHDC1, SH3BP5, ZNF614, PLEKHG3, TNNT1, NDFIP1, CSTB, RXRA, KLK13, TUFT1, WASL, GNPDA1, PITRM1, AHNAK, HSP90B1, RASAL2, DRC9, LGMN, PLAAT3, CAV2, CNIH4, MYO1E,
SSR3, CEBPD, PTTG1IP, LAMB2, DHCR24, TANK, MORC4, DNAJB4, AMIGO2, PCDHA10, KCNAB1, MINPP1, KHDRBS3, TUBB6, FOLH1, DHRS3, H2AC6, LIMD1, GOLGA4, H2BC6, OMG, ORMDL2, GATA6, ZER1, DMRT1,
TXNDC9, ISL1, SYNGR3, RNF146, KLF2, TAX1BP1, ARHGEF11, TRIP11, DSTN, PLK2, WWTR1, F3, PDIA5, PNLIPRP1, MICAL2, PFN2, AMOTL2, SLC25A30, LY6G5C, NPAS3, RET, TRPC4, EXD2, CEP170B, HSPA5,
LDB2, DHRS7, DHRS9, MTMR2, COL5A2, CNNM1, PRKAG2, SCARA3, IFT38, SAMHD1
